# ICD10:G1

Organism: Homo sapiens
Source: DISEASES (Jensen lab), knowledge channel; confidence from 1 to 5

Genes annotated directly (2):
- HTT (huntingtin): confidence 4, AmyCo | confidence 5, MedlinePlus
- SOD1 (superoxide dismutase 1): confidence 4, AmyCo; UniProtKB-KW | confidence 5, MedlinePlus

Genes annotated directly: confidence 4, UniProtKB-KW (145):
CYP2U1, UCHL1, SLC18A3, CADM3, DSTYK, DDHD1, EMILIN1, POLG, MT-CO3, IARS2, GBA2, AP4M1, ELP3, SLC33A1, ABHD16A, REEP2, C19orf12, APOA1, PRICKLE2, AP4S1, COL13A1, GAN, DPAGT1, PI4KA, SPAST,
FARS2, DHX16, PSMC3, TMEM106B, GBE1, NT5C2, SPTLC2, SPG21, DDHD2, CYLD, CCNF, RNF170, FGGY, NDUFS2, MYH14, ZFYVE27, SNAP29, ALDH18A1, ALG2, VWA1, GJC2, RRM2B, DGUOK, OTOF, DST,
KPNA3, RPIA, CFAP276, VRK1, ERLIN2, MT-CYB, DAO, TMEM63C, ENTPD1, RFC1, COQ7, AP4B1, SPTBN4, B4GALNT1, DIAPH3, KLC2, SORD, ERLIN1, PNPLA6, HACE1, PREPL, HSPD1, ANXA11, SNAP25, VAMP1,
DCAF8, JAG1, SLC5A7, FBLN5, LRP4, CCT5, TIA1, CPT1C, PRDM12, SCN11A, FICD, ATP13A2, ATP5MC3, MYO9A, ITPR3, VPS37A, NEMF, PRICKLE3, MT-ND5, MATR3-2, DNAJC3, NEK1, PMP2, TTR, TFG,
TYMP, MTRFR, ATP11A, MAG, SYT2, AP1S1, IBA57, DMXL2, SPTAN1, ACOX1, UBAP1, UQCRC1, FLVCR1, LRP12, SELENOI, ALG14, HPDL, MT-CO1, AMPD2, NIPA1, FDXR, AMFR, PCYT2, NUDT2, UBQLN4,
SLC25A1, RTN2, ARL6IP1, SLC5A6, TWNK, ATL3, MT-ND2, TMEM43, POLR3B, GBF1, PDXK, AP5Z1, KIDINS220, DNAJC30, SLC25A19, CAPN1, AP4E1, SPTSSA, NFU1, CTDP1

Genes annotated directly: confidence 5, MedlinePlus | confidence 4, UniProtKB-KW (124):
CHAT SPG11 RAPSN DNAJB2 FA2H DYNC1H1 DCTN1 MT-ND4L YARS1 MARS1 SCN4A RAB7A CHRND LMNA ATP1A1 DNM2 UBQLN2 AGRN MT-ATP6 RETREG1 CHMP2B HINT1 GJB1 MUSK TRIM2
TRPM7 INF2 PRX AIFM1 GFPT1 NGF IGHMBP2 TUBA4A SIGMAR1 PMP22 ATP7A TECPR2 WASHC5 SBF1 PLEKHG5 WARS1 COX6A1 GARS1 KIF1A NEFH BSCL2 ANG MME WNK1 EGR2
MTMR2 SLC25A46 OPTN CNTNAP1 SPTLC1 HARS1 KIF5A PFN1 ZFYVE26 LITAF MCM3AP MORC2 HK1 CHRNB1 BAG3 CYP7B1 MT-ND4 LRSAM1 FGD4 HNRNPA1 SQSTM1 DNMT1 NDRG1 FBXO38 DOK7
DHTKD1 FIG4 L1CAM NAGLU PDK3 VAPB SPART MATR3 HSPB3 SPG7 COA7 ABHD12 GDAP1 PRPS1 VCP CHRNE CHRNA1 C9orf72 TRPV4 ELP1 REEP1 HSPB8 ALS2 SURF1 NEFL
TBK1 SETX PRPH SBF2 SLC12A6 AARS1 MPV17 KIF1B ATXN2 PLP1 TARDBP HSPB1 SH3TC2 MT-ND1 CHCHD10 ERBB4 COLQ MFN2 MED25 FUS GNB4 ATL1 KARS1 MT-ND6

Genes annotated directly: confidence 5, MedlinePlus (28):
AR, ARHGEF10, ASAH1, ATM, ATP2A1, BICD2, CHN1, DCTN2, DRP2, FRMD7, JPH1, KIF21A, MAFB, OPA3, PHOX2A, PLEC, PTRH2, SCN9A, SCO2, SEPTIN9, SGPL1, SLC52A2, SLC52A3, SMN1, SMN2,
TUBB2B, TUBB3, UBA1
